Set: vascular smooth muscle hypertrophy
Species: Mus musculus (genes given as human orthologs)
Database: Harmonizome dataset MPO Gene-Phenotype Associations
Description: increase in size or thickness of the smooth muscle of the vascular wall (Mammalian Phenotype Ontology, MP_0002975)
Link: http://www.informatics.jax.org/searches/Phat.cgi?id=MP:0002975
Set type: phenotype
Association: gene-phenotype associations from phenotyping studies of knockout mice
Measurement: association by various assays depending on phenotype

Genes (7):
- ADORA2A (adenosine A2a receptor)
- AGTR2 (angiotensin II receptor type 2)
- AHR (aryl hydrocarbon receptor)
- CACNB3 (calcium voltage-gated channel auxiliary subunit beta 3)
- FOXM1 (forkhead box M1)
- ITGA7 (integrin subunit alpha 7)
- PDC (phosducin)
